Organism: Homo sapiens
Source: Enrichr library ARCHS4 TFs Coexp
Set type: genes whose expression correlates most with the named gene across public RNA-seq samples
Resource: http://amp.pharm.mssm.edu/archs4

Genes (299):
ABHD12B AC074141.1 ACACA ACAT2 ACP3 ACP4 ACVR2B ADD2 ADH5 AGO1 AK4 AKIRIN1 ALDH7A1 AMD1 ANKRD10 ANKRD18CP ANOS1 APELA APEX1 AQR AR ARID3B AZIN1 BAG4 BARD1
BCAT1 BEND3 BEND4 BNIP3P17 BPTF BTF3L4 C13orf42 C18orf54 CACNA1B CBR4 CBX5 CCDC138 CCDC169 CCDC66 CCNG1 CCNJ CCT2 CD24 CDCA7L CEBPZ CECR2 CENPU CHD7 CHEK1 CLN8
CNMD COA1 CRIPTO CSE1L CSNK2A1 CSTF3 CTC-359D24.3 CWC22 CXADR CYP2S1 DCAF13 DCP2 DCUN1D1 DEPDC1B DLGAP5 DNA2 DNMT3A DNMT3B DOP1B DPPA4 DPYSL2 DYNAP EIF4E ELOVL6 EPHA1
ERCC6L ESCO1 ESRP1 FAM110B FAM169A FANCL FARSB FUBP1 FZD7 G2E3 G3BP1 GABRB3 GCNT2 GINS1 GJC1 GLB1L3 GLDC GPR176 GRHL2 GRID2 GRPR GULP1 HACD3 HDAC2 HEATR1
HELLS HHLA1 HLA-DPB2 HLCS HMGB3 HNRNPA1 HNRNPC HSP90AB1 HSPD1 ICE2 IDH1 IGF1R IGF2BP1 IGF2BP3 ILF2 JADE1 JARID2 KDM5B KIF20B KLHL23 KLHL7 KLK2 KNOP1 L1TD1 LARGE2
LARS1 LDHB LIN28A LOC102724560 LRP6 LRRK1 LRRN1 LSM12 MAD2L1 MAD2L2 MAK16 MFAP3 MORF4L1 MRPL42 MRS2 MSH2 MSH6 MTA3 MTAP MTF2 MTND1P19 MTPAP MYH10 NAA15 NAE1
NANOG NASP NFE2L3 NKX3-1 NLGN4X NPM1 NR6A1 NUP54 OR7E47P ORC3 PAFAH1B2 PAICS PAK1IP1 PARPBP PHC1 PHC1P1 PIMREG PODXL POLR3G POU5F1 PPAT PRDM14 PRDX3 PRIM1 PSAT1
PSIP1 PSMA3 PSMA4 PSMB5 PTBP2 PTPRG QSER1 RAN RANBP17 RASL11B RBMX RBPJ RBPMS2 REST RIF1 RIMKLB RO60 RP11-1070B7.3 RP11-240B13.2 RP11-255H23.2 RPL39L RRAS2 RRP15 SAAL1 SALL2
SALL3 SALL4 SBNO1 SEMA6A SEPHS1 SET SIM2 SINHCAF SKA3 SKIL SLC16A1 SLC39A10 SLC7A3 SMARCAD1 SMARCC1 SMC3 SNRNP40 SNRPN SPON2 SRP9 SRSF10 SRSF3 SRSF7 SSB SUMO1
SUPT16H SYT6 TBL1XR1 TCF7L1 TDRD1 TENT5B TERF1 TET1 TEX10 TGIF1 THRAP3 TLK1 TPM3P9 TRGV9 TRIM24 TRIM59 TRIM71 TTK UBE2G1 UBE2N UGP2 UNG USP28 USP44 USP9X
VASH2 VRK1 VRTN VSIG10 WDHD1 WDR12 WDR89 WNK3 XRCC5 ZBTB44 ZFP42 ZIC2 ZIC3 ZMYND8 ZNF121 ZNF138 ZNF146 ZNF195 ZNF253 ZNF281 ZNF286A ZNF385B ZNF418 ZNF426 ZNF462
ZNF486 ZNF525 ZNF532 ZNF549 ZNF577 ZNF587B ZNF589 ZNF608 ZNF614 ZNF615 ZNF714 ZNF721 ZNF730 ZNF732 ZNF738 ZNF761 ZNF770 ZNF813 ZNF814 ZNF826P ZNF850 ZNF93 ZSCAN10 ZWILCH

Gene list: ZNF649 human tf ARCHS4 coexpression
